Organism: Homo sapiens
Source: Gene Ontology annotations
Aspect: molecular function
Further genes annotated only to more specific terms: 953
Evidence codes: IBA biological aspect of ancestor; IDA direct assay; IEA electronic annotation; IMP mutant phenotype; IPI physical interaction; ISS sequence or structural similarity; NAS non-traceable author statement; TAS traceable author statement

Genes annotated directly (240):
- GDNF: enables, TAS PMID:10829012
- CRH: enables, TAS PMID:7477348
- AMH: enables, IPI with AMHR2 PMID:14750901
- AVP: enables, TAS PMID:1740104; TAS PMID:8794883
- ASIP: enables, TAS PMID:7757071; IEA
- ICOSLG: enables, TAS PMID:11429535; IBA
- TNFSF13B: enables, TAS PMID:10908663
- TIGIT: enables, IPI with PVR PMID:19011627; IEA; IBA
- AMN: enables, IPI with CUBN PMID:14576052
- PTPRC: enables, ISS; IEA
- RARA: enables, IDA PMID:19628791
- ARPP19 (cAMP regulated phosphoprotein 19): enables, IDA PMID:9653196
- NPPA (natriuretic peptide A): enables, IDA PMID:1672777; IPI with NPR3 PMID:16870210; IEA
- INSL3: enables, TAS PMID:8020942
- F2R: enables, IPI with F2R PMID:1672265
- IGFL2: enables, IPI with IGFLR1 PMID:21454693; IBA
- GRP: enables, NAS PMID:3027901
- SNX17: enables, NAS PMID:12169628
- CAPRIN2: enables, IPI with LRP5 PMID:18762581; IPI with LRP6 PMID:18762581; IBA
- HLA-B: enables, IPI with LILRB2 PMID:20008523; IPI with KLRD1 PMID:8046333; IBA
- ANGPT2: enables, TAS PMID:10766762; TAS PMID:9204896
- TNFSF8: enables, TAS PMID:8391931
- HILPDA: enables, IPI with FZD10 PMID:15930302; IBA
- GLMN: enables, IDA PMID:8955134
- NRG2: enables, TAS PMID:9168114; IEA; IBA
- APOA2: enables, IPI with TREM2 PMID:27477018
- GSK3A (glycogen synthase kinase 3 alpha): enables, IPI with NR3C1 PMID:20371704; IEA
- IGFBP1 (insulin like growth factor binding protein 1): enables, TAS (part of negative regulation of canonical Wnt signaling pathway) PMID:24431302
- PLAUR: enables, IPI with UniProtKB:P08169 PMID:12665524
- C3 (complement C3): enables, TAS PMID:9164946
- RACK1: enables, NAS PMID:12809483
- RND1: enables, IPI with PLXNB1 PMID:19843518
- PECR (peroxisomal trans-2-enoyl-CoA reductase): enables, IPI with PEX5 PMID:11669066
- DIAPH1: enables, NAS PMID:9360932
- GFRA1: enables, TAS PMID:9545641
- ADCYAP1: enables, IPI with GHRHR PMID:7680413; IEA
- CYTL1: enables, TAS PMID:10857752
- WNT5B: enables, IPI with ROR2 PMID:19486338; IEA
- NTF3: enables, TAS PMID:2236018; IEA
- APOA1: enables, IPI with TREM2 PMID:27477018
- MSTN: enables, IPI with ACVR1B PMID:14517293; IPI with TGFBR1 PMID:14517293; IPI with ACVR2B PMID:14517293; IEA
- PRDX5: enables, IPI with PEX5 PMID:10514471
- RIPK2: enables, IPI with NOD2 (occurs in colon epithelial cell) PMID:24790089
- ARTN (artemin): enables, TAS PMID:9883723; IEA
- APOE: enables, IPI with TREM2 PMID:27477018
- GCG: enables, TAS PMID:9990065; IEA
- P2RX4: enables, ISS PMID:17785580
- LBP: enables, IEA; ISS PMID:2477488
- FZD1: enables, IPI with LRP6 PMID:14739301
- FKBP1B: enables, IPI with RYR2 PMID:10830164; IPI with RYR2 (part of regulation of cardiac muscle contraction by regulation of the release of sequestered calcium ion) PMID:17921453
- FGG: enables, IPI with ICAM1 PMID:7822297; IEA
- PCSK1N (proprotein convertase subtilisin/kexin type 1 inhibitor): enables, TAS PMID:10632593
- RASA1: enables, IPI with PDGFRB PMID:2157284; IPI with EGFR PMID:2176151; IEA
- PRTN3: enables, IPI with CD177 PMID:17244676
- CHRNA10: enables, TAS PMID:11350119
- PEX14: enables, IPI with PEX5 PMID:21525035
- ALCAM: enables, TAS PMID:7760007
- IGFBP2: enables, TAS (part of negative regulation of canonical Wnt signaling pathway) PMID:24431302
- ANXA1: enables, TAS PMID:10882119
- TLR6: enables, IPI with TLR4, CD36 (occurs in monocyte; part of cellular response to amyloid-beta; occurs in monocyte; part of cellular response to low-density lipoprotein particle stimulus) PMID:20037584
- SERPINE1 (serpin family E member 1): enables, IPI with LRP1 PMID:8626514
- PSPN: enables, TAS PMID:9491986; IEA
- APLN: enables, TAS PMID:10525157; TAS PMID:9792798
- AR: enables, IPI with NR0B1 PMID:11875111
- NRTN: enables, TAS PMID:10829012
- PLA2G1B: enables, IDA PMID:1918029; IPI with PLA2R1 PMID:7721806; IBA; IEA
- LTB: enables, TAS PMID:7916655; IEA
- PANX1: enables, IPI with UniProtKB:Q64663 PMID:17036048
- CALCA: enables, IDA PMID:16014619
- HNF4A: enables, IDA PMID:12220494
- DDX54: enables, IDA PMID:12466272
- LHB: enables, TAS PMID:10484773
- KNG1: enables, IPI with KRT1 PMID:11290596; IPI with PLAUR PMID:11290596
- CXADR: enables, IPI with CXADR PMID:14978041
- UTS2: enables, TAS PMID:10499587
- WNT3A: enables, IPI with UniProtKB:Q61091 PMID:20093360; IEA
- SRPX2: enables, IPI with PLAUR PMID:18718938; IBA; IEA
- FYB1: enables, TAS PMID:10747096
- HLA-A: enables, IPI with LILRB2 PMID:19124746; IPI with LILRB1 PMID:19124746; IBA
- DVL3: enables, IPI with PRICKLE1 PMID:17030191
- TRIM24: enables, TAS PMID:9115274
- IAPP: enables, TAS PMID:10342886; IPI with RAMP3 (part of amylin receptor signaling pathway) PMID:22500019; TAS PMID:2608057
- INSL4: enables, TAS PMID:8702754
- PTPA (protein phosphatase 2 phosphatase activator): enables, IPI with RYR2 PMID:10830164
- SCYL2: enables, IPI with FZD5 PMID:19643732
- HSPA1A: enables, IPI with NOD2 (occurs in colon epithelial cell) PMID:24790089
- NPPB: enables, IPI with NPR1 PMID:12727915; IDA PMID:1672777; IPI with NPR3 PMID:16870210
- LILRA4: enables, IPI with FCER1G PMID:16735691
- NMU: enables, TAS PMID:10811630
- ERBIN: enables, IPI with NOD2 (occurs in colon epithelial cell) PMID:16203728
- CD58: enables, IPI with CD2 PMID:17344209
- ABCA1 (ATP binding cassette subfamily A member 1): enables, IPI with NR1H2 PMID:23931754
- JAK2: enables, IPI with UniProtKB:P06800 PMID:11201744; IEA
- CD160: enables, IDA PMID:9973372
- LTA: enables, TAS PMID:3001529; IEA
- CSNK2B: enables, IPI with ADIPOR1 PMID:19233263; IPI with ACVRL1 (occurs in endothelial cell) PMID:19592636
- FGF20: enables, TAS PMID:11306498
- NHERF2: enables, IPI with PDGFRB PMID:16456542; IBA
- CRTAM: enables, IPI with CADM1 PMID:15811952; IBA; IEA
- ENSA: enables, IDA PMID:9653196; TAS PMID:9653196
- GLA: enables, IDA PMID:1332979
- IGFL3: enables, IPI with IGFLR1 PMID:21454693; IBA
- CD72: enables, TAS PMID:1711157
- STAT3: enables, IPI with IL6ST (occurs in platelet) PMID:31145836
- INHA: enables, IPI with ACVR2A PMID:9032295
- DMTN: enables, IDA PMID:18347014
- LCN1: enables, IPI with LMBR1L PMID:11287427
- CTNND1: enables, IPI with PTPRJ PMID:19332538
- RAB8B: enables, IPI with PEX5 PMID:18346465; IPI with PEX5L PMID:18346465
- PKD2: enables, IPI with UniProtKB:Q91908 PMID:16223735; IBA; IEA
- SMARCD3: enables, IPI with PPARG PMID:14701856
- PGR: enables, IPI with NR0B1 PMID:12771131
- HFE: enables, IPI with TFRC PMID:10638746; IPI with BMPR1B PMID:24904118; IPI with BMPR1A PMID:24904118
- CDH5 (cadherin 5): enables, IPI with P2RX4 PMID:12088286
- EDN3: enables, TAS PMID:8298278
- LPL: enables, IPI with SORT1 PMID:10085125
- APOF: enables, TAS PMID:8093033
- BMP3: enables, TAS PMID:3201241
- TNFSF12 (TNF superfamily member 12): enables, TAS PMID:9560343
- GUSB: enables, IPI with UniProtKB:P08169 PMID:20028034; IBA
- TLR4: enables, IPI with CD36, TLR6 (occurs in monocyte; part of cellular response to amyloid-beta; occurs in monocyte; part of cellular response to low-density lipoprotein particle stimulus) PMID:20037584
- ANGPTL2: enables, TAS PMID:10473614; IBA
- A2M: enables, IMP PMID:15226301
- CCL2: enables, TAS PMID:10542238
- TNFSF18: enables, TAS PMID:10074428; IEA
- IFNL1: enables, IDA PMID:12483210
- C5: enables, TAS PMID:10820279; TAS PMID:9590258
- CLCF1: enables, IPI with CRLF1 PMID:15272019; IPI with CNTFR PMID:15272019
- NPY: enables, TAS PMID:10698177; TAS PMID:8132547
- GBA1: enables, IEA; ISS PMID:18022370
- SERPINE2 (serpin family E member 2): enables, IPI with THBD PMID:17379830; IEA
- TENM2: enables, IDA PMID:21724987; IBA
- PARK7: enables, IPI with TNFRSF10A (part of negative regulation of apoptotic process) PMID:21785459
- IGFBP4: enables, TAS (part of negative regulation of canonical Wnt signaling pathway) PMID:24431302
- ICAM3 (intercellular adhesion molecule 3): enables, TAS PMID:8459213
- TNFSF10: enables, TAS PMID:8663110; TAS PMID:8777713; IEA
- TNFSF4: enables, TAS PMID:7913952
- NHERF1 (NHERF family PDZ scaffold protein 1): enables, IPI with PDGFRB PMID:16456542; IBA
- ABCA12: enables, IPI with NR1H2 PMID:23931754
- REN: enables, IPI with ATP6AP2 PMID:12045255; IEA
- PLAT: enables, IPI with UniProtKB:Q05588 PMID:8186264; IPI with UniProtKB:Q9TVA9 PMID:8186264
- TNFSF13: enables, TAS PMID:9743536
- TNFSF14: enables, IPI with LTBR PMID:12393901; TAS PMID:9462508; IEA
- LRP6: enables, IPI with FZD1 PMID:14739301
- MYO1C: enables, IPI with NPHS1 PMID:21402783
- APP: enables, IPI with CD74 PMID:19849849; IPI with FCGR2B PMID:23921129; IPI with TREM2 PMID:29518356; IBA
- CLU: enables, IPI with TREM2 PMID:27477018
- SELPLG: enables, NAS PMID:7505206
- P2RX7: enables, ISS PMID:17785580
- LEPROT: enables, IDA PMID:18042720
- TRPC1: enables, IPI with ITPR2 (occurs in platelet; part of intracellular calcium ion homeostasis) PMID:18068335
- POMC (proopiomelanocortin): enables, IMP PMID:9620771
- SRI: enables, TAS PMID:9668070
- PDGFRB: enables, IPI with PTPRJ PMID:10821867; IEA
- FN1: enables, IDA PMID:34089617; IEA
- HRG: enables, IDA (has input heparan sulfate; occurs in endothelial cell; occurs in cell surface) PMID:16436387
- F2RL1: enables, TAS PMID:8615752
- NCK1: enables, IPI with CD3E PMID:12110186
- BMP2: enables, TAS PMID:2315314
- NPPC: enables, IPI with NPR2 PMID:1672777; IPI with NPR3 PMID:16870210; IPI with NPR2 PMID:16870210; IPI with NPR2 PMID:26980729; 1 more
- FASLG: enables, TAS PMID:7826947; IEA
- ANG: enables, IDA PMID:9122172
- NRG3: enables, IEA; IBA
- TAC3 (tachykinin precursor 3): enables, TAS PMID:10866201
- ARRB2: enables, IPI with KIR2DL1 PMID:18604210; IPI with KIR2DL3 PMID:18604210; IPI with KIR2DL4 PMID:18604210
- CD276: enables, NAS PMID:11224528; IBA
- NRG1: enables, IPI with UniProtKB:A6QR62 PMID:7514177; IEA; IBA
- CD2: enables, IPI with CD58 PMID:17344209
- CADM1: enables, IPI with CRTAM PMID:15811952; IBA; IEA; ISS PMID:12826663
- CCL15: enables, TAS PMID:9346309; TAS PMID:9548457
- ADM: enables, TAS PMID:8524787
- CX3CL1: enables, TAS PMID:12714508
- FGA: contributes to, IDA PMID:10903502 | enables, IEA
- ADIPOQ: enables, ISS; IEA; ISS PMID:12368907
- CRIPTO: enables, IDA PMID:11909953
- ERBB2: enables, IPI with ERBB3 PMID:7556068
- TNFSF9: enables, TAS PMID:8088337
- WIPI1: enables, IDA PMID:15602573
- IL27 (interleukin 27): enables, ISS; IEA
- SCP2: enables, IPI with PEX5 PMID:21375735
- SYK: enables, IPI with GP6 (occurs in platelet; part of collagen-activated signaling pathway) PMID:31145836
- BANK1: enables, IPI with ITPR2 PMID:11782428; IPI with CD163 PMID:23555801; IBA
- HLA-G: enables, IPI with LILRB2 PMID:20702625; IPI with LILRB1 PMID:20702625; IPI with LILRB2 PMID:22802125; IBA
- LIF: enables, IPI with LIFR PMID:8999038
- HAMP: enables, IPI with UniProtKB:Q9JHI9 PMID:15514116; IPI with SLC40A1 PMID:22682227
- HSPA1B: enables, IPI with NOD2 (occurs in colon epithelial cell) PMID:24790089
- DIAPH2: enables, TAS PMID:9497258
- CXCL12: enables, TAS PMID:10358157; TAS PMID:10438529
- TNFSF15: enables, TAS PMID:9434163; IEA
- IGFBP6 (insulin like growth factor binding protein 6): enables, TAS (part of negative regulation of canonical Wnt signaling pathway) PMID:24431302
- PLG: enables, IPI with UniProtKB:P08169 PMID:20028034; IBA
- LGI1: enables, IPI with RTN4R PMID:20463223
- EDA: enables, TAS PMID:10484778; IDA PMID:11039935
- CXCL1: enables, TAS PMID:10820279; TAS PMID:9079638
- CCL13: enables, TAS PMID:9195948; TAS PMID:9558100
- TYROBP: enables, IPI with TREM1 (occurs in monocyte) PMID:11602640; IPI with TREM2 (occurs in myeloid dendritic cell) PMID:11602640; IPI with UniProtKB:O54709-2 PMID:15294961; TAS PMID:15601948; 3 more
- BAG6 (BAG cochaperone 6): enables, IPI with NCR3 PMID:18852879
- HLA-E: enables, IPI with KLRC1 PMID:18448674; IPI with KLRC2 PMID:18448674; IPI with KLRD1 PMID:18448674; IBA
- GIPC1: enables, IPI with CD93 PMID:15459234
- CCL17: enables, TAS PMID:8702936; TAS PMID:9743322
- TSPAN9: enables, IPI with GP6 PMID:28032533
- SEMA4D: enables, IDA PMID:11254688; IDA PMID:20877282; IEA
- TMED1: enables, TAS PMID:8621446
- GAS6: enables, IDA PMID:16359517; IPI with AXL PMID:7854420
- IZUMO1: enables, IPI with IZUMO1R PMID:24739963; IEA
- CNTFR: enables, IPI with IL6ST PMID:12707266; IPI with LIFR PMID:12707266
- CAV1: enables, IPI with LRP6 PMID:16890161
- ANGPTL1: enables, TAS PMID:10025962; TAS PMID:10051567; IBA; IEA
- APOL2: enables, NAS PMID:11374903
- MBL2: enables, IPI with KRT1 PMID:11549596
- SRC: enables, IPI with PTPRJ PMID:19332538; IBA
- GLG1: enables, TAS PMID:7531823
- AKAP9: enables, TAS PMID:9482789
- PDPN: enables, IDA PMID:18215137
- CD22: enables, TAS (has input B cell receptor complex) PMID:15240561; IEA
- HJV: enables, IPI with UniProtKB:P97798 PMID:18326817; IPI with NEO1 PMID:18335997
- MSN: enables, IPI with CD93 PMID:15819698
- PLXNC1: enables, TAS PMID:9586637
- TGFB2: enables, IMP PMID:16227582
- AGRP: enables, TAS PMID:10318826; IEA
- F2: enables, IPI with GP1BA PMID:12855810; IPI with LRP1 PMID:8626514
- RARRES2: enables, IPI with CCRL2 PMID:14530373; IEA; IBA
- MTSS1: enables, IPI with PTPRD PMID:12570871
- MT-RNR2: enables, TAS PMID:15661737
- WNT7A: enables, IPI with FZD5 PMID:12857724; NAS PMID:8893824; IEA
- SEMA3G: enables, ISS; IEA
- TRAK2: enables, IEA; ISS PMID:12034717
- LRPAP1: enables, TAS (has input LRP1) PMID:14645246
- HCST: enables, IPI with UniProtKB:O54709-1 PMID:15294961; IPI with UniProtKB:O54709-2 PMID:15294961; IPI with KLRK1 PMID:15294961; IEA
- RSPO3: enables, IPI with LGR6 PMID:22615920; IEA
- CTNNB1: enables, IPI with TREM2 PMID:30683932
- RSPO1: enables, IPI with LGR6 PMID:22615920; IBA; IEA
- AMACR: enables, IPI with PEX5 PMID:11060344
- ANKRD13C: enables, IPI with PTGDR PMID:20959461; IPI with PTGDR2 PMID:20959461; IBA
- GFRA3: enables, TAS PMID:9407096
- RSPO2: enables, IPI with LGR6 PMID:22615920
- NPFF: enables, TAS PMID:10851242; TAS PMID:9224703; IEA
- FGB: contributes to, IDA PMID:10903502 | enables, IEA
- DPP4: enables, IPI with IGF2R PMID:10900005
- FLT3LG: enables, TAS PMID:8180375; IEA

Genes annotated directly: enables, IEA (88):
NRIP1, IL20, WNT10A, TESPA1, INHBA, WNT4, WNT2, PSMC5, TGFBR1, GHRH, WNT16, DNAJA3, TRDN, ITGA5, RGMA, DNAJB11, EPHB2, TRAF3IP2, BOK, WNT7B, EFNB2, BDNF, GDF5, ITGB5, ITPRID2,
KCNA5, ANGPT1, NGF, GIP, LEP, BBS1, EDN1, ZDHHC17, WNT10B, STRAP, WNT9A, WNT3, ITPRID1, IDUA, LAMA4, SMARCD1, LAMA3, DRD2, MAP3K7, LAMA5, ITGAV, IL17RA, IZUMO1R, NOL3, MAG,
SLC39A1, GJA1, LAMA2, MYD88, WNT6, IL17RC, WNT5A, GABRB3, WNT8B, C1QL1, IRS1, MCHR1, ITGA1, GDF11, LRIG2, LAMA1, LRRC4B, S100B, ANO1, FZD8, NTF4, STX1B, NTN3, SSTR3, F7,
PRKCA, CFL1, WNT9B, WNT11, VIP, C1QTNF2, CD40LG, WNT8A, GPHN, SLC6A3, WNT1, WNT2B, NCOA2

Genes annotated directly: enables, IBA (58):
ANGPTL6, BEX1, BEX2, BEX3, BEX5, BLK, BTN1A1, BTN2A1, BTN2A2, BTN2A3P, BTN3A1, BTN3A2, BTN3A3, BTNL10P, BTNL3, BTNL8, BTNL9, CASK, EGFL7, EGFL8, ERMAP, FCN1, FCN2, FCN3, FGR,
FRK, HAP1, HCK, HGF, HHLA2, HLA-C, HLA-F, HLA-H, IGFL1, IGFL4, ILK, LCK, MOG, MPP1, NHERF4, NPVF, NXPH2, NXPH4, PDZK1, PDZK1P1, PIK3AP1, PIK3IP1, PLA2G2C, PTK6, RSPO4,
SRMS, TENM1, TENM3, TENM4, THPO, VWDE, WIF1, YES1

Genes annotated directly: enables, IBA; IEA (12):
- BTNL2 (butyrophilin like 2)
- CD4 (CD4 molecule)
- CNPY3
- CNPY4
- FYN (FYN proto-oncogene, Src family tyrosine kinase)
- LYN (LYN proto-oncogene, Src family tyrosine kinase)
- NSG1 (neuronal vesicle trafficking associated 1)
- NXPH1 (neurexophilin 1)
- NXPH3 (neurexophilin 3)
- OSTN (osteocrin)
- SCT (secretin)
- VTCN1 (V-set domain containing T cell activation inhibitor 1)

Genes annotated directly: enables, ISS (5):
IL1RAPL1 NRXN1 PICK1 MAP7 PTPRD

Shown not to apply (1):
- LGI1 : enables, IPI with RTN4RL1 PMID:20463223; IPI with RTN4RL2 PMID:20463223

Complexes and other annotated entities (4):
- Amyloid-beta protein 42 oligomeric complex: enables, IPI with FCGR2B (occurs in Ammon's horn) PMID:23921129; IPI with LILRB2 PMID:24052308; IDA (occurs in synapse) PMID:25390368
- Interleukin-27 complex: enables, IDA PMID:36261006
- Amyloid-beta protein 40 oligomeric complex: enables, IDA (occurs in synapse) PMID:25390368
- Amyloid-beta protein 40/42 oligomeric complex: enables, IPI with TREM2 PMID:29518356

GO term: signaling receptor binding
Binding to one or more specific sites on a receptor molecule, a macromolecule that undergoes combination with a hormone, neurotransmitter, drug or intracellular messenger to initiate a change in cell function.
Identifier: GO:0005102
Parent terms: is a protein binding
Child terms with annotated genes: G protein-coupled receptor binding (293); Notch binding (26); patched binding (8); receptor tyrosine kinase-like orphan receptor binding (1); Toll binding (1); scavenger receptor binding (4); cytokine receptor binding (275); insulin receptor binding (24); insulin-like growth factor receptor binding (16); ErbB-2 class receptor binding (3); integrin binding (152); sulfonylurea receptor binding (2); aryl hydrocarbon receptor binding (8); benzodiazepine receptor binding (5); semaphorin receptor binding (24); receptor tyrosine kinase binding (82); acetylcholine receptor binding (15); receptor serine/threonine kinase binding (29); apolipoprotein receptor binding (7); immunoglobulin receptor binding (20); glutamate receptor binding (47); Toll-like receptor binding (13); neuropilin binding (17); RIG-I binding (3); neurexin family protein binding (16); MHC protein binding (38); T cell receptor binding (12); CD4 receptor binding (9); CD8 receptor binding (4); peroxisome proliferator activated receptor binding (10); ErbB-3 class receptor binding (5); natural killer cell lectin-like receptor binding (9); ephrin receptor binding (27); Roundabout binding (6); RAGE receptor binding (11); GABA receptor binding (19); hormone receptor binding (34); lipoprotein particle receptor binding (31); growth factor receptor binding (141); receptor-receptor interaction (4); neuroligin family protein binding (5); transferrin receptor binding (11); leptin receptor binding (4); netrin receptor binding (2)
